# PMC4937511 F10

Organism: Homo sapiens
Source: Enrichr library PFOCR Pathways 2023
Set type: genes read from a pathway figure of a published paper
Resource: https://pfocr.wikipathways.org/

Genes (9):
- ALDOA (aldolase, fructose-bisphosphate A)
- GOT2 (glutamic-oxaloacetic transaminase 2)
- PPARA (peroxisome proliferator activated receptor alpha)
- ELL (elongation factor for RNA polymerase II)
- ALB (albumin)
- CALR (calreticulin)
- FASN (fatty acid synthase)
- PIGQ (phosphatidylinositol glycan anchor biosynthesis class Q)
- GPI (glucose-6-phosphate isomerase)

Study: PMC4937511
